# NFKB2 (nuclear factor kappa B subunit 2)

Organism: Homo sapiens
Source: ChEA3 tissue library, skin
Content: genes co-expressed with the factor in samples of this tissue

Co-expressed genes (300):
RELB, PITPNM1, EHD1, PPP6R1, TNIP1, RELA, TNFAIP3, FURIN, PIEZO1, MAPKAPK2, SBNO2, UPF1, TICAM1, MAFK, KCTD11, MGAT4B, EHBP1L1, ICAM1, KCTD5, YKT6, PPP2R5B, SDF4, ZDHHC18, STARD3, INF2,
REXO1, ATXN7L3, P4HB, KLF16, FZR1, OGFR, TMEM132A, ARHGEF1, MAP7D1, CHMP4B, ZMYND15, RAB35, ARHGEF2, PHLDA2, GMIP, DAPK3, SRC, CEP170B, PLXNB2, CSK, DGKZ, IL4R, HSF1, SUPT6H, EFHD2,
GNB2, CAPN1, CNOT12, TYK2, PPP1R9B, TMEM259, DLST, DNAJC5, AP2A1, FBRS, OGDH, IRF7, HLA-C, RP11-2C24.9, PHRF1, GRK2, PPP1R18, SIN3B, PML, SEC61A1, CDC37, ZNF598, SLC75A1, ATXN2L, HGS,
PPP1R12C, KDM6B, ANAPC2, ZC3H12A, FLII, MAP2K2, IFIT2, SEC16A, EML3, NFKB1, SCAF1, VASP, PFKL, UBE2Z, TMEM102, CORO1B, EPOP, CHPF, ZNF653, ZNF316, AP5Z1, ZDHHC5, TNFAIP2, ADAM8, FPGS,
PLEKHM2, TBC1D9B, SLC38A10, MARK2, TRAF4, RAB5C, STRN4, MICALL2, CIC, AP2A2, QSOX1, PNPLA2, CDC42EP1, SH3BP1, ARTN, PCNX3, SSH3, GIPC1, TSC22D4, TRAF3, NFE2L1, TAOK2, SCYL1, TAP2, FSCN2,
TLE5, ISY1-RAB43, SYMPK, BAHD1, PDLIM4, CLUH, ERF, GAK, ZNF865, GRN, AKT1S1, ZSWIM8, SBF1, PSMD3, DUSP8, VPS37C, TRIP10, AGRN, TRABD, MINK1, CAPN15, SLC52A2, ELF4, U2AF2, CSNK1G2,
TMEM184B, CH507-9B2.1, USP20, ICAM5, KLC2, RP11-514P8.6, GJD3, HNRNPUL2-BSCL2, ARHGDIA, CRTC2, ARHGEF18, DAB2IP, ZMIZ2, CLPTM1, SREBF1, GNA11, CLPTM1L, LIF, RAPGEF1, LEMD2, UBALD1, AC005943.2, EHD4, MAFG, EVI5L,
NUCB1, AP1B1, TRPC4AP, GPC1, NPDC1, DNM2, PTPN23, ARL8A, MAN2B1, NELFB, RALY, AXIN1, GMEB2, UBE2J2, RPS6KA4, SMG5, POLR2A, DHX37, INTS1, FKBP8, VCP, CD151, TRAF7, MTA2, MED25,
NDOR1, RRBP1, PVR, GRINA, LONP1, EIF4G1, TPD52L2, NCLN, CANT1, ACHE, ADAM15, AKT1, BCL9L, TNFRSF12A, BMP1, SZRD1, FSCN1, TRIM47, SRMS, CHMP1A, RELT, ZNF787, ZNF777, PNPLA6, ECE1,
NECTIN2, RIC8A, CDC42BPB, MARK4, APH1A, ZNF282, AP3D1, DOHH, HELZ2, TNFAIP1, WIZ, SLC25A22, RAB1B, MAPK11, UBA1, INTS15, STK11, SCRIB, ZC3H7B, SGTA, TNIP2, UPK3B, RHOT2, ZFAND3, AC234582.1,
BSG, KDM5C, RIPOR1, MAN1B1, ARAP1, PPP1R16A, GSK3A, LRRC73, MPRIP, SUN2, LAMP1, BAG6, IL6, RANGAP1, TFE3, ANKRD52, MYH9, GBF1, TMEM250, ZNF710, LMF2, CSNK1D, NSMF, ZDHHC1, NFKBIE,
HAS3, DAZAP1, ADRM1, GNAI2, GYS1, OTUD5, DIAPH1, SPATA2L, TNRC18, GPR107, PLCB3, IER3, SUPT5H, HLA-B, SURF4, OAS3, SLC9A1, TAGLN2, ZC3H3, CHTF8, FSTL3, LRP5, PRKCSH, GRK6, FBXL6
